Signature: Colon_Qiao09_9genes
Species: Homo sapiens
Database: GeneSigDB
Description: Table 3 Genes related to apoptosis  angiogenesis  and proliferation in HCT116-XIAP-/- cells relative to HCT116-XIAP+/+ cells (more than 4-fold)
Tissue: Colon
Study organism: Human
Platform: affy_U133Plus2
Source paper: PMID 18704457, Table31

Genes (8):
- RAB4B (RAB4B, member RAS oncogene family)
- PTEN (phosphatase and tensin homolog)
- XIAP (X-linked inhibitor of apoptosis)
- ENC1 (ectodermal-neural cortex 1)
- IGFBP3 (insulin like growth factor binding protein 3)
- CXCL8 (C-X-C motif chemokine ligand 8)
- GAS6 (growth arrest specific 6)
- THBS1 (thrombospondin 1)
